Organism: Homo sapiens
Source: Harmonizome dataset DisGeNET Gene-Disease Associations
Set type: disease
Association: gene-disease associations curated from genetic association studies
Measurement: genetic association by data aggregation from genome-wide association and other genetic association studies

Genes (88):
- BCL6 (BCL6 transcription repressor)
- CD59 (CD59 molecule (CD59 blood group))
- BMP4 (bone morphogenetic protein 4)
- SOCS3 (suppressor of cytokine signaling 3)
- TNFRSF8 (TNF receptor superfamily member 8)
- CXCL10 (C-X-C motif chemokine ligand 10)
- NSMCE3 (NSE3 component of SMC5/6 complex)
- SELE (selectin E)
- SFTPD (surfactant protein D)
- GOSR2 (golgi SNAP receptor complex member 2)
- IL26 (interleukin 26)
- PDC (phosducin)
- HMGB1 (high mobility group box 1)
- ACE (angiotensin I converting enzyme)
- IL10 (interleukin 10)
- C5AR1 (complement C5a receptor 1)
- CXCL9 (C-X-C motif chemokine ligand 9)
- CXCR4 (C-X-C motif chemokine receptor 4)
- TGFB1 (transforming growth factor beta 1)
- KIR2DS5 (killer cell immunoglobulin like receptor, two Ig domains and short cytoplasmic tail 5)
- EYA1 (EYA transcriptional coactivator and phosphatase 1)
- IL2 (interleukin 2)
- HGF (hepatocyte growth factor)
- SIX1 (SIX homeobox 1)
- IFNG (interferon gamma)
- NOS3 (nitric oxide synthase 3)
- MUC1 (mucin 1, cell surface associated)
- MMP9 (matrix metallopeptidase 9)
- CD86 (CD86 molecule)
- GZMB (granzyme B)
- CALB2 (calbindin 2)
- CXCL12 (C-X-C motif chemokine ligand 12)
- HLA-A (major histocompatibility complex, class I, A)
- CXCR3 (C-X-C motif chemokine receptor 3)
- CSF1 (colony stimulating factor 1)
- SFTPA1 (surfactant protein A1)
- CCR2 (C-C motif chemokine receptor 2)
- CXCL8 (C-X-C motif chemokine ligand 8)
- ANLN (anillin, actin binding protein)
- PIK3CD (phosphatidylinositol-4,5-bisphosphate 3-kinase catalytic subunit delta)
- BDNF (brain derived neurotrophic factor)
- ICAM1 (intercellular adhesion molecule 1)
- IL6 (interleukin 6)
- DPP4 (dipeptidyl peptidase 4)
- PRDX2 (peroxiredoxin 2)
- IL4 (interleukin 4)
- CABIN1 (calcineurin binding protein 1)
- SIX5 (SIX homeobox 5)
- ELN (elastin)
- LTB4R (leukotriene B4 receptor)
- IL13 (interleukin 13)
- CD274 (CD274 molecule)
- SERPINE1 (serpin family E member 1)
- BMP7 (bone morphogenetic protein 7)
- CCL5 (C-C motif chemokine ligand 5)
- CAMP (cathelicidin antimicrobial peptide)
- CD28 (CD28 molecule)
- DSG2 (desmoglein 2)
- CD40LG (CD40 ligand)
- LCN1 (lipocalin 1)
- TNF (tumor necrosis factor)
- ROCK2 (Rho associated coiled-coil containing protein kinase 2)
- CDCA8 (cell division cycle associated 8)
- CCL2 (C-C motif chemokine ligand 2)
- CCL7 (C-C motif chemokine ligand 7)
- IL17A (interleukin 17A)
- MCAM (melanoma cell adhesion molecule)
- TIMP1 (TIMP metallopeptidase inhibitor 1)
- MBL2 (mannose binding lectin 2)
- KLRK1 (killer cell lectin like receptor K1)
- RAG1 (recombination activating 1)
- MMP7 (matrix metallopeptidase 7)
- HIF1A (hypoxia inducible factor 1 subunit alpha)
- VEGFA (vascular endothelial growth factor A)
- ABCB1 (ATP binding cassette subfamily B member 1)
- MMP8 (matrix metallopeptidase 8)
- EGFR (epidermal growth factor receptor)
- DEFB4A (defensin beta 4A)
- NOD2 (nucleotide binding oligomerization domain containing 2)
- IL23A (interleukin 23 subunit alpha)
- VCAN (versican)
- CSF2 (colony stimulating factor 2)
- NR3C1 (nuclear receptor subfamily 3 group C member 1)
- TLR4 (toll like receptor 4)
- KLRC4-KLRK1 (KLRC4-KLRK1 readthrough)
- NUDT6 (nudix hydrolase 6)
- ELANE (elastase, neutrophil expressed)
- CHI3L1 (chitinase 3 like 1)

Gene list: Bronchiolitis Obliterans
A obstructive lung disease involving obstruction of the bronchioles due to inflammation and fibrosis which occurs as a complication of various lung conditions or physiological insults. (Human Disease Ontology, DOID_2799)
Link: https://www.disgenet.org/browser/0/1/0/C0006272
